TPT1-AS1
Homo sapiens, miEAA, NPInter mature

microRNAs (9):
- hsa-miR-186-3p
- hsa-miR-877-3p
- hsa-miR-613
- hsa-miR-874-3p
- hsa-miR-106a-3p
- hsa-miR-1252-5p
- hsa-miR-4458
- hsa-miR-4500
- hsa-miR-324-3p
